# synaptic vesicle uncoating

Organism: Rattus norvegicus
Source: Gene Ontology annotations
Aspect: biological process
Evidence codes: ISO sequence orthology

The removal of the protein coat on a synaptic vesicle following the pinching step at the end of budding from the presynaptic membrane.

Genes annotated directly (2):
- Dnajc6 (DnaJ heat shock protein family (Hsp40) member C6): involved in, ISO
- Synj1 (synaptojanin 1): acts upstream of or within, ISO | involved in, ISO

Identifier: GO:0016191
Synonyms: synaptic vesicle coat depolymerization; synaptic vesicle coat protein depolymerization
Parent terms: is a clathrin coat disassembly; part of synaptic vesicle endocytosis
